Organism: Homo sapiens
Source: Harmonizome dataset GeneRIF Biological Term Annotations
Set type: biological term
Association: gene-biological term associations from literature-supported statements describing functions of genes
Measurement: association by literature curation

Genes (305):
CD4, CTSZ, SOD1, KMT5A, MLH1, CTSD, NF1, BACE1, VWF, ID4, CACNB2, SIRT1, CGB3, BID, ITGB1, PTEN, JAK2, CDH1, FOXP2, SIRT6, HIF1AN, HEPACAM, WRN, YWHAB, CD40LG,
MDM2, HAVCR1, PROCR, IL6, CYP2J2, VCAM1, TRPV6, TERT, PTGS2, MUC1, PIK3R1, MMP7, OLR1, TNFRSF11B, MGP, ANGPT2, BRCA1, THBS1, IFNG, DHFR, BST2, CDC42, CLCN1, PABPN1, LCK,
MIR503, COL1A1, APOA1, XIAP, BAX, GRK2, WASL, AHR, RBP4, MIR376C, AHSG, AJAP1, RXFP1, HMOX1, ZFP36, G6PD, CXCL8, TLR3, CYBB, PPARGC1B, NOTCH1, NCF2, INHA, ABL1, BUB1B,
EZH2, RUNX1, HYAL1, DNAJC10, PTGIR, CAV1, PML, EGFR, PIK3CG, RAP1A, RPS19, ELANE, GH1, DDAH1, HTRA1, PPARGC1A, HPGD, CCNA2, ATR, PTH, KCNH2, ERBB2, THEMIS2, DRD2, UBD,
IL1B, GLRA1, PON1, SMAD4, KCNE2, GSN, PRKCA, ESR1, CHD1L, ATG16L1, FGFR3, CDKN2A, SUMO2, ACSF3, RUNX1T1, UHRF1, BNIP3, ADRB2, FAS, SENP3, IL7, PTX3, LMNA, PRLR, DTL,
COP1, BIRC3, EPHB4, USE1, PON2, RYR1, STK11, IDH1, SCARB1, SELP, CERS2, RBL1, MAPT, EDN1, CR1, TGFBI, PDCD6IP, CREBBP, MUTYH, ABCG1, NPPB, PRKDC, CCL5, CXCR4, FASLG,
SMURF2, PCSK9, SERPINE1, PRKD2, GABRA1, CHEK1, SNCA, MMP9, CRP, HSPD1, FKBP1A, LPL, DCN, CSPG4, IL1RN, CA9, CDC20, PGR, ARMS2, HGF, CREB1, AGTR1, NCF1, CASP3, S100A4,
NPY, IL33, PRKCB, CD274, PRDX4, PRSS1, BICD1, KCNJ2, RDH12, STMN1, NOX4, TP53, BECN1, RUNX3, PTK2, NOL3, PLD2, IL10, PLAUR, TPT1, CYP2D6, FGF2, POR, TRB, P2RX7,
F2RL1, GCG, MSTN, KAT2A, CTSF, PPP3R1, GJA5, AGER, PTGS1, CASP8, F8, JUNB, AOC3, RAC1, IGF1, BIRC5, SLC26A2, CTNNB1, IGFBP3, MIR19A, NAMPT, DICER1, MMP13, PRL, TNF,
SCAMP3, BCL2, SBDS, TLR4, NOS3, VEGFA, AXIN1, LPA, INS, ATM, HOXA9, FZD5, ABCC1, SERPINA3, NEFH, MTCH2, HP, AZGP1, PKD1, BRF1, PCNA, GNAQ, MTRR, CDKN1A, KRAS,
CLU, AR, HIF1A, CDC25A, SUMO3, ATP2A1, IDH2, CXCR1, AGT, IRF3, RHOQ, PSEN1, MMP10, MIR107, PTH1R, TGFB1, ARRB2, TLR2, CDC7, GNB3, GRB2, ADAM33, APP, TRA, BCHE,
CD209, CCND1, ANXA2, EP300, SPINK1, TIMP1, PXN, CXCR5, DRD1, TARDBP, NBN, MSH2, SLC6A3, CAT, KIR2DS4, NPAS3, PLAU, HPSE, CD36, CYP11B2, CXCL12, NOX1, TIAM1, ADGRF5, LGMN,
SRC, SIRT5, F10, IFNAR1, APOE

Gene set: accelerated
